Organism: Homo sapiens
Source: miEAA, NPInter mature

microRNAs (1):
hsa-miR-100-5p

microRNA set: FBXL15
